Organism: Homo sapiens
Source: Enrichr library BioPlex 2017
Set type: proteins that physically interact with the named protein or belong to its complex
Resource: http://bioplex.hms.harvard.edu/

Genes (18):
UBE2O, AVIL, IL20RA, PEX19, DKK3, FEZ1, SCP2, OS9, FHIP2B, PPP6R2, CDH5, CREB3, EID1, MYL2, LRRIQ1, TMOD4, DTNBP1, TMOD3

Gene list: MYO5A
